# Argininemia

Organism: Homo sapiens
Source: Enrichr library Elsevier Pathway Collection
Set type: genes taking part in a curated pathway
Resource: http://www.transgene.ru/disease-pathways/

Genes (13):
- ARG1 (arginase 1)
- ASL (argininosuccinate lyase)
- ASS1 (argininosuccinate synthase 1)
- CPS1 (carbamoyl-phosphate synthase 1)
- GAMT (guanidinoacetate N-methyltransferase)
- GATM (glycine amidinotransferase)
- GLS2 (glutaminase 2)
- GLUD1 (glutamate dehydrogenase 1)
- GOT2 (glutamic-oxaloacetic transaminase 2)
- OTC (ornithine transcarbamylase)
- SLC25A13 (solute carrier family 25 member 13)
- SLC25A15 (solute carrier family 25 member 15)
- SLC38A1 (solute carrier family 38 member 1)
